# ZNF667 (zinc finger protein 667)

Organism: Homo sapiens
Source: ChEA3 tissue library, lymphatic
Content: genes co-expressed with the factor in samples of this tissue

Co-expressed genes (300):
ASB11, LRRC10, RP11-617J18.1, CTD-2206N4.4, LINC03042, CCNB3P1, DPYSL5, RP11-74M13.4, SLC15A1, GRK7, RSPH3, REPS1, FAM227A, GRM6, MYT1L, MYO15A, ERCC6, CNPY1, KCNH6, FAXC, SLC47A2, KCNA6, MS4A5, PBOV1, TTL,
RPH3A, TBC1D32, RPL7P25, PCSK2, CELF4, NANOGP1, POLR3DP1, SPATA2P1, ESRRG, USH1G, FGF8, GTF2IP11, FZD3, ZNF90P3, RP11-203I2.2, NUFIP1P1, DPPA4, CEP126, PCNPP5, KLF2P4, FEM1A, LPO, PSMA6P1, SYT12, POU5F1P4,
NOXO1, MAEL, AC004980.9, PHB1P5, SACK1F, VWC2, SPDYE7P, AC145141.1, HTR3B, SPATA46, BRAFP1, AC021106.1, RP13-492C18.2, RP11-64D22.1, BARHL1, MTND3P22, ZNF426, EZH2P1, ZNF676, AC005477.1, HNRNPA1P15, SSXP10, AMER2, RP13-638C3.6, BEST2,
VTI1BP4, ZIM2, ASIC4, THAP12P1, RP11-234A1.1, KCND2, RP11-65E22.2, DUX4L32, RP1-4G17.5, PSAPL1, ZNF599, SEZ6, RP11-211A18.2, RP11-560B16.5, ELOA3BP, PKIB, MTCO1P21, CD164L2, SGO1P1, AC092568.1, CBLL2, SOD2P1, AC104131.1, EIF4BP2, MTND5P8,
CICP9, ADAM24P, HMGB1P46, MSI1, SALL3, RP11-568G20.2, RP11-249L21.4, RP11-360O19.5, XPOTP1, UBE2V1P11, ATOH1, CTC-441N14.4, C2orf69P3, RPL18AP15, ZNF859P, REXO1L6P, DYNLL1P1, AKIRIN1P1, KCTD9P3, RP11-311D14.1, MTND1P35, AC004022.8, NEUROD4, CUL4AP1, RP11-321E2.9,
TRIM45, RP11-551G24.3, RP11-272P10.3, OR7C1, AL357140.1, VN1R69P, RP11-321E2.8, RP11-447H19.2, YPEL5P3, FAM166AP2, DPY19L2P1, RP11-321E2.7, DNAJB3P, SOX1, UNCX, RP3-481A17.1, CEACAMP11, CTC-575C13.4, CRIPTOP2, RP11-656G20.1, SAGE2P, POU1F1, PAICSP4, GRXCR1, POU4F2,
RP1-136J15.5, RP11-301G23.1, LUZP4, RP11-713C19.2, AC136352.2, AL356806.3, AK4P6, RP5-837M10.1, CCER2, KCNMB3P1, KCNJ18, MTCO3P43, RP1-179P9.3, RP4-614C10.1, OR4C13, USH2A, SNRPD2P1, ZNF479, C18orf63, RP11-697H10.1, RP11-552O4.2, SHC1P1, OSBPL9P2, ATRNL1, OR4D9,
HNRNPH1P3, CYP2D8P, GAPDHP24, LCTL, RPL7P11, SLITRK1, FAM90A17, SLC31A1P1, RP1-203P18.1, AP000361.2, ELAVL3, PANX3, BCRP7, CSRNP3, RP11-25J3.2, SEZ6L, IRX2, PCDH8, CEACAMP10, ZMAT4, PTTG3P, CELF3, CAVIN4, RIMS2, PCDHB18P,
SKA2P1, CNNM1, TFAP2B, RAX, BNIPL, RPS3AP39, CDK5R2, TAC3, CLK2P1, SINHCAFP2, SPMAP2, MC2R, SHISAL2B, AC009948.7, AC016734.2, RAC1P4, RP4-792G4.3, RP11-1016B18.1, KRT18P20, ZNF536, RP11-666O2.4, SMIM18, RP11-762H8.2, SEMA3E, RP6-159A1.2,
RP1-99E18.2, RP11-404F10.6, YWHAEP5, SPATA31G1, RP11-20I20.1, FDPSP2, GRIN3A, ACTL6B, HSPB9, CHEK2P2, YWHAZP4, LRTM2, RPS3AP34, HNRNPCP6, ISL1, RBFOX1, TMEM25, NACA2, UTS2B, RP1-296G17.3, ADAM11, ACAN, AVIL, TFF2, CHCHD2P6,
DPP10, CNTNAP5, LDHAL6FP, CYCSP48, SPHAR, AHCYP4, HMGB1P11, CRHR2, RP11-160C18.2, HEPACAM2, PRDX1P1, STK32A, HTR1F, ANKRD36B, TCP10L3, PDIA2, CHST9, LMOD2, STK33, TPI1P1, RP11-240E2.2, PSG6, TMEM215, KLHL10, MCOLN3,
RP11-529F4.1, PCLO, KCNH1, RP11-475E11.9, NPM1P35, CELF5, SSX9P, CIMIP5, RCOR2, PMCHL2, SLC13A1, INSM1, SYT8, MTATP6P26, RP11-79L9.2, IGSF11, RP11-101E3.5, PGAP1, MSH4, TTLL8, ADCYAP1, AC104057.1, NUP155, SERINC4, RP11-369K16.1
